# estradiol valerate

Organism: Homo sapiens
Source: Probes & Drugs

Targets (23):
- ADORA3 (adenosine A3 receptor): biochemical pActivity 5.17
- AR (androgen receptor): biochemical pActivity 7.34
- ATM (ATM serine/threonine kinase): biochemical pActivity 4.5
- BECN1 (beclin 1): binding agent
- CHRM1 (cholinergic receptor muscarinic 1): cellular pActivity 4.64
- CHRNA4 (cholinergic receptor nicotinic alpha 4 subunit): modulator
- ESR1 (estrogen receptor 1): agonist; biochemical pActivity 7.08; drug target
- ESR2 (estrogen receptor 2): agonist
- GPER1 (G protein-coupled estrogen receptor 1): agonist
- HSD17B2 (hydroxysteroid 17-beta dehydrogenase 2): substrate
- KMT2A (lysine methyltransferase 2A): biochemical pActivity 4.6
- LMNA (lamin A/C): biochemical pActivity 5.25
- MAPT (microtubule associated protein tau): biochemical pActivity 4.95
- MT-ATP6 (mitochondrially encoded ATP synthase 6): binding agent
- NCOA2 (nuclear receptor coactivator 2): allosteric modulator
- NR1I2 (nuclear receptor subfamily 1 group I member 2): agonist
- PDE3A (phosphodiesterase 3A): biochemical pActivity 4.62
- PGR (progesterone receptor): biochemical pActivity 6.63
- POLB (DNA polymerase beta): biochemical pActivity 4.95
- PTGS1 (prostaglandin-endoperoxide synthase 1): biochemical pActivity 5.15
- RORC (RAR related orphan receptor C): biochemical pActivity 4.55
- SKA: biochemical pActivity 5.42
- TBXA2R (thromboxane A2 receptor): cellular pActivity 4.64
